# Hypertrophic osteoarthropathy primary or idiopathic

Organism: Homo sapiens
Source: Enrichr library Rare Diseases AutoRIF Gene Lists
Set type: genes associated with a disease
Resource: https://amp.pharm.mssm.edu/geneshot/

Genes (106):
- ABO (ABO, alpha 1-3-N-acetylgalactosaminyltransferase and alpha 1-3-galactosyltransferase)
- ACE (angiotensin I converting enzyme)
- ACR (acrosin)
- ADAMTS13 (ADAM metallopeptidase with thrombospondin type 1 motif 13)
- AGA (aspartylglucosaminidase)
- AIP (AHR interacting HSP90 co-chaperone)
- ANG (angiogenin)
- AQP4 (aquaporin 4)
- ASL (argininosuccinate lyase)
- ATR (ATR checkpoint kinase)
- BAD (BCL2 associated agonist of cell death)
- BAX (BCL2 associated X, apoptosis regulator)
- BCR (BCR activator of RhoGEF and GTPase)
- BID (BH3 interacting domain death agonist)
- BLM (BLM RecQ like helicase)
- BMPR2 (bone morphogenetic protein receptor type 2)
- C2 (complement C2)
- C3 (complement C3)
- C7 (complement C7)
- CAD (carbamoyl-phosphate synthetase 2, aspartate transcarbamylase, and dihydroorotase)
- CASP3 (caspase 3)
- CAST (calpastatin)
- CCL2 (C-C motif chemokine ligand 2)
- CD19 (CD19 molecule)
- CD34 (CD34 molecule)
- CD4 (CD4 molecule)
- CD68 (CD68 molecule)
- CD80 (CD80 molecule)
- CFTR (CF transmembrane conductance regulator)
- CIC (capicua transcriptional repressor)
- CIT (citron rho-interacting serine/threonine kinase)
- COL1A1 (collagen type I alpha 1 chain)
- COMT (catechol-O-methyltransferase)
- CRP (C-reactive protein)
- EGFR (epidermal growth factor receptor)
- FAS (Fas cell surface death receptor)
- FGFR1 (fibroblast growth factor receptor 1)
- FOXP3 (forkhead box P3)
- GAN (gigaxonin)
- GBA1 (glucosylceramidase beta 1)
- GCA (grancalcin)
- GPI (glucose-6-phosphate isomerase)
- HLA-DRB1 (major histocompatibility complex, class II, DR beta 1)
- HMGCR (3-hydroxy-3-methylglutaryl-CoA reductase)
- HP (haptoglobin)
- HPGD (15-hydroxyprostaglandin dehydrogenase)
- IGHD (immunoglobulin heavy constant delta)
- IHH (Indian hedgehog signaling molecule)
- IL10 (interleukin 10)
- IL17A (interleukin 17A)
- IL17C (interleukin 17C)
- IL18 (interleukin 18)
- IL6 (interleukin 6)
- INS (insulin)
- ITCH (itchy E3 ubiquitin protein ligase)
- JAK2 (Janus kinase 2)
- KIT (KIT proto-oncogene, receptor tyrosine kinase)
- KL (klotho)
- KY (kyphoscoliosis peptidase)
- LPA (lipoprotein(a))
- LRRK2 (leucine rich repeat kinase 2)
- MAL (mal, T cell differentiation protein (MAL blood group))
- MARCO (macrophage receptor with collagenous structure)
- MOG (myelin oligodendrocyte glycoprotein)
- MPL (MPL proto-oncogene, thrombopoietin receptor)
- MPO (myeloperoxidase)
- MSC (musculin)
- MTOR (mechanistic target of rapamycin kinase)
- MUC5B (mucin 5B, oligomeric mucus/gel-forming)
- MVD (mevalonate diphosphate decarboxylase)
- NLRP3 (NLR family pyrin domain containing 3)
- NMS (neuromedin S)
- NSF (N-ethylmaleimide sensitive factor, vesicle fusing ATPase)
- PAH (phenylalanine hydroxylase)
- PDGFRA (platelet derived growth factor receptor alpha)
- PDGFRB (platelet derived growth factor receptor beta)
- PINK1 (PTEN induced kinase 1)
- PLA2R1 (phospholipase A2 receptor 1)
- POLE (DNA polymerase epsilon, catalytic subunit)
- PRKN (parkin RBR E3 ubiquitin protein ligase)
- PTEN (phosphatase and tensin homolog)
- PTH (parathyroid hormone)
- PVR (PVR cell adhesion molecule)
- REN (renin)
- RHO (rhodopsin)
- RPE (ribulose-5-phosphate-3-epimerase)
- SCD (stearoyl-CoA desaturase)
- SHOX (SHOX homeobox)
- SLCO2A1 (solute carrier organic anion transporter family member 2A1)
- SMAD2 (SMAD family member 2)
- SMAD3 (SMAD family member 3)
- SMS (spermine synthase)
- SNCA (synuclein alpha)
- SPINK1 (serine peptidase inhibitor Kazal type 1)
- SRI (sorcin)
- STAR (steroidogenic acute regulatory protein)
- STAT3 (signal transducer and activator of transcription 3)
- TERT (telomerase reverse transcriptase)
- TF (transferrin)
- TG (thyroglobulin)
- TGFB1 (transforming growth factor beta 1)
- TLE5 (TLE family member 5, transcriptional modulator)
- TNF (tumor necrosis factor)
- TPO (thyroid peroxidase)
- VDR (vitamin D receptor)
- VIP (vasoactive intestinal peptide)
